BIOCARTA_VITCB_PATHWAY
Homo sapiens, MSigDB C2, Enrichment Map gene sets

Genes (9):
COL4A1 COL4A2 COL4A3 COL4A4 COL4A5 COL4A6 SLC23A1 SLC23A2 SLC2A3
